Organism: Mus musculus
Source: UniBind robust binding sites (part 2 of 4)
Method: ChIP-seq peaks with a well-placed motif match, within 1000 bases of a transcription start site; from most of the collection's experiments

Genes with a site, most supported first, continued:
Nbas, Gm25408, Gm47506, Sptssa, ENSMUSG00000112626, Trappc6b, Klhdc1, 1700083H02Rik, Dhrs7, Six4, 4930426I24Rik, Rad51b, Gm17191, Dlst, Nek9, Vipas39, Gm48296, Evl, Gm30893, Yae1d1, Gm48778, Prss16, H2bc4, H4c1, ENSMUSG00000084788,
Gm11383, Rreb1, ENSMUSG00000089131, 4833439L19Rik, 1700066J03Rik, ENSMUSG00000110393, Mterf3, Zfp456, Gm28041, Zfp874b, ENSMUSG00000097828, Trappc13, Shld3, Gm32090, Pde4d, ENSMUSG00000114656, Nr1d2, Ppp3cb, ENSMUSG00000114288, Prkcd, Sh2d4b, Ajuba, Psme1, Rnf31, Psme2,
Ltb4r1, Xpo7, ENSMUSG00000077737, Brix1, Rad1, Drosha, 6030458C11Rik, Rida, Pop1, Ywhaz, Emc2, Gm10373, Gm22488, Vps28, ENSMUSG00000088219, Xrcc6, Desi1, Tnfrsf13c, Mcat, Phf21b, Gm23517, Prpf40b, Dazap2, ENSMUSG00000097093, ENSMUSG00000005983,
Ift38, ENSMUSG00000103481, Nlrc3, Tfap4, Dnaja3, ENSMUSG00000076039, ENSMUSG00000090808, Ube2v2, Sdf2l1, Hic2, Gm49573, Snap29, Pi4ka, Txnrd2, Klhl24, Map3k13, 1300002E11Rik, Gm6029, Umps, Gm15829, Parp14, Naa50, Cd200r1, Cd200r3, Tomm70a,
Or5ac19, Gm49613, Tmem50b, Dop1b, Slc22a3, Airn, Zfp946, 6330415G19Rik, Flywch1, Lemd2, Brpf3, ENSMUSG00000117301, Fgd2, Gm36199, Ubash3a, Clic1, Ppp1r18, ENSMUSG00000087443, Rpl7l1, Ubr2, Usp49, ENSMUSG00000097154, E330032C10Rik, Prkd3, Atl2,
Prepl, Camkmt, Prkce, Mtpap, Usp14, Ndfip1, Hsd17b4, Pde6a, ENSMUSG00000114210, Seh1l, Gm26910, Gm50424, Gm50432, Mus81, Arl2, Rtn3, Gm25855, Gm25894, Wdr74, ENSMUSG00000064032, Mrpl16, Lcor, ENSMUSG00000118354, Gbf1, Nt5c2,
Gm50281, Prpf18, Celf2, Gm37520, Gm37975, Gm13320, Dnlz, Rexo4, Gm13495, ENSMUSG00000025201, Dlx1, Dlx1as, Gm14427, ENSMUSG00000086813, Or5m13, Fnbp4, Nr1h3, Cstf3, ENSMUSG00000099470, Rtf1, Sptbn5, Mapda, Dtwd1, Fam227b, Trpm7,
Trib3, Kif3b, Efcab8, Cpne1, Rbm12, Gm28036, Dhx35, Trp53rkb, ENSMUSG00000088229, Actl6a, Mfsd8, Abhd18, Gm2011, Rsrc1, Ppid, Entrep3, ENSMUSG00000086718, Adar, Celf3, Arnt, Mir7014, Sf3b4, ENSMUSG00000097204, Slc16a1, Atxn7l2,
Wdr47, Cdc14a, Gm43035, ENSMUSG00000106439, Gm43724, Eif4e, Lmo4, ENSMUSG00000106424, Gm43240, Rpf1, Dnajb4, ENSMUSG00000081660, Virma, Ripk2, Ccnc, Ube2j1, 4933421O10Rik, Creb3, Shb, Coro2a, Hacd4, Pde4b, Gm37253, Ssbp3, Faah,
Phc2, Rnf19b, Lck, Kpna6, Stmn1, ENSMUSG00000092812, Ldlrap1, Micos10, Dnajc16, Gm13053, Pramel12, Pik3cd, Tnfrsf9, ENSMUSG00000098638, Plekhn1, Noc2l, Klhl7, Tmub1, ENSMUSG00000105858, A230098N10Rik, Prr14l, Slbp, Poln, Haus3, Clrn2,
Rhoh, Art3, Chek2, Hscb, ENSMUSG00000104576, Gltp, ENSMUSG00000082365, Gm43069, Gm42656, Pitpnm2, Atp6v0a2, Dhx37, Gm43756, Cux1, Gjc3, Eif2ak1, D5Ertd605e, Ubl3, Katnal1, Umad1, Cpa1, Podxl, Stmp1, Fmc1, Trbv12-2,
Igkc, Rpia, ENSMUSG00000108371, Aup1, Htra2, Gm28720, Aplf, E230015B07Rik, Iqsec1, Tamm41, Plxnd1, Gm44154, Gm44124, Phc1, Tapbpl, Gm10069, Crebl2, Irag2, Gp6, Ptprh, Zfp579, Zfp444, Peg3, Rps5, Bbc3,
Gng8, Qpctl, Snrpd2, Bcl3, Smg9, Mir7047, Sirt2, Nfkbib, Zfp420, Tmem147, Tmem147os, Gramd1a, Gm10640, Emc10, Garin5a, ENSMUSG00000076036, ENSMUSG00000109637, Gm45212, Gm44758, ENSMUSG00000089453, Pex11a, Wdr93, Vps33b, ENSMUSG00000030636, Ucp2,
4930431P19Rik, Far1, ENSMUSG00000030664, Ubfd1, Ears2, Lat, Coro1a, Gm23445, Tial1, Gm32816, Btbd16, Acadsb, Ikzf5, Mki67, BC024386, Ifitm2, Gm45717, Rasa3, Upf3a, Mrps31, Gsr, Gm24669, 1700061N14Rik, ENSMUSG00000109899, Hpf1,
Psd3, Atp13a1, Ocel1, Hmgxb4, ENSMUSG00000099012, Lsm6, Gm45538, ENSMUSG00000092826, Get3, Man2b1, Vps35, Orc6, Crnde, Cngb1, Setd6, Dus2, Ddx28, Glg1, Cfdp1, Aprt, Sult5a1, Fanca, Cog2, Gm26397, Mmp27,
Zfp558, Mrpl4, ENSMUSG00000086016, St3gal4, Or8b3b, Treh, BC049987, Cep164, Pafah1b2, Zpr1, Gm47544, Dnaja4, Gm47175, Edc3, Celf6, Gm23428, Parp3, Rrp9, Dcaf1, Klhdc8b, Usp19, Qrich1, Setd2, Ubp1, Cmc1,
Gm17399, Gm26448, Snora62, Gm47122, Uxt, A230072C01Rik, Rpl39, Gm7190, Pola1, Pgk1, Alg13, Smc1a, Cltrn, Ptp4a1, Imp4, Vma22, Txndc9, Gm37707, ENSMUSG00000100230, Gm37737, Pikfyve, Mir1928, Ttll4, A630095N17Rik, ENSMUSG00000091806,
ENSMUSG00000073627, Nmur1, Ugt1a7c, Ugt1a6b, Gm37521, Gm7967, Gm38026, Gm15851, Rabif, Nav1, Aspm, Glrx2, Gm7266, Tor1aip2, ENSMUSG00000102817, Nme7, Blzf1, Fcer1g, ENSMUSG00000055676, Dusp10, Atf3, ENSMUSG00000097416, Cr1l, Syne1, Pex3,
Txlnb, Gm20655, Gm47634, Wasf1, Zbtb24, Foxo3, ENSMUSG00000088165, F930017D23Rik, LOC100504180, Oit3, Dnajb12, Ddx50, Susd2, Slx9, Gm47992, Atp5f1d, Midn, Sf3a2, Oaz1, Gng7, Tjp3, ENSMUSG00000111514, Gm16268, Cep83, Cep83os,
Nudt4, Atxn7l3b, Gm31267, Lgr5, Tspan8, Ctdsp2, Mbd6, Stat6, Timeless, Stat2, Eif4enif1, Pes1, Mtmr3, Gm12064, Cfap36, Psme4, Chac2, Pttg1, Slu7, C1qtnf2, Mgat1, Xtbd1, Rad50, Faxdc2, Gid4,
Atpaf2, Akap10, Snord49b, Snord49a, 2410006H16Rik, Cox10, ENSMUSG00000087497, Gm21988, Rnasek, Zzef1, Cyb5d2, Ncbp3, Rps12-ps19, Nxn, Bltp2, Ggnbp2, Ppm1d, Brip1, Brip1os, ENSMUSG00000096205, Mmd, Ankrd40, Spop, Gm11592, Gsdma3,
Srsf3-ps, Msl1, Mir7116, Ccdc43, Strada, Slc25a19, Gm11731, Slc38a10, Sf3b6, Hs1bp3, Rhob, ENSMUSG00000113093, Grhl1, Atxn7l1, Lrrn3, Sos2, ENSMUSG00000113898, ENSMUSG00000073000, Plekhg3, Mir5135, Rdh11, Dcaf4, Mideas, Zfp410, Gm47484,
Prox2, Ahsa1, ENSMUSG00000106561, Gm53034, Syne3, Cyp46a1, Rcor1, Exoc3l4, Zfp386, Net1, Gm18262, H4c3, Foxc1, Ripk1, Serpinb6a, Gm48707, Nedd9, Tbc1d7, Mcur1, Secisbp2, Rgs14, Mir6945, Caml, Cxcl14, Ubqln1,
ENSMUSG00000112964, Zfp825, Gm49763, Polr3g, Mblac2, Gm55122, Zfyve16, Lhfpl2, Btf3, Naip2, 3110015C05Rik, Mrps30, ENSMUSG00000097411, Tmem267, 3110070M22Rik, Gng2, Kcnk5, Kat6b, Dusp29, Glt8d1, Spcs1, Stab1, Ldb3, Gm17027, Gm8094,
Gm49364, Gnpnat1, Zfp219, Tmem253, Traj42, Traj41, Pck2, Gm48449, Gm5464, Chmp7, ENSMUSG00000114446, 9930012K11Rik, Dgkh, Tdrd3, Acod1, ENSMUSG00000077661, Fbxo4, Oxct1, ENSMUSG00000087221, Dap, Gm49296, Col14a1, Gm24041, Trib1, Sack1h,
Smpd5, Cpsf1, Slc39a4, Kdelr3, Atf4, Rbx1, Smdt1, Nfam1, Ttll12, ENSMUSG00000095638, Tuba1b, ENSMUSG00000116223, Bcdin3d, Gm5475, ENSMUSG00000036305, Carhsp1, ENSMUSG00000068674, Bfar, Pphln1-ps1, Cep20, Ypel1, Lztr1, Gp1bb, Gm49745, Gm49744,
Vps8, Tmem41a, Ppp1r2, Dlg1, Nrros, Lrch3, Gm49594, Hcls1, Cox17, ENSMUSG00000095464, 4932412D23Rik, Zdhhc23, Usf3, Dzip3, ENSMUSG00000087066, Bbx, Riox2, Cct8, B130034C11Rik, Paxbp1, 4931406G06Rik, Itsn1, Gm15599, Pdcd2, Zfp52,
Zfp945, Zfp40, Rnps1, Snord60, Hagh, Fahd1, Ube2i, Mcrip2, Mrpl28, Ergic1, Uqcc2, Def6, Rpl10a, Gm49889, Cdkn1a, ENSMUSG00000117050, Pde9a, Zfp763, Atp6v1g2, Nfkbil1, Crisp2, Enpp4, Mir6976, Tbc1d5, Lonp1,
Fer, Man2a1, Mettl4-ps1, Mta3, Wac, ENSMUSG00000117505, Impact, Wdr36, Matr3, Sra1, Fchsd1, Gnpda1, Gm50344, Sh3tc2, Afg3l2, Gm50126, Dym, Rttn, Aldh3b2, Syt12, Mrpl11, Cst6, Cdca5, Zfpl1, Atg2a,
Prpf19, Ms4a2, Osbp, ENSMUSG00000118047, Apba1, Ifit2, Gm50257, Gm50140, Fgfbp3, Sfrp5, Scd1, Mrpl43, Twnk, ENSMUSG00000117848, Cyp17a1, Fhip2a, B230217O12Rik, Rpp38, Gm13175, ENSMUSG00000099246, Ubac1, Surf6, Med22, Rpl7a, Gm23969,
Gm22879, AA645442, Ntng2, 6530402F18Rik, Swi5, Slc25a25, St6galnac6, Cntrl, Ptgs1, Pdcl, ENSMUSG00000081839, ENSMUSG00000098566, Scrn3, Cirsr, Atp5mc3, Hoxd8, Slc43a3, Or5m3b, Mtch2, Mir6999, Accs, Rag2, Apip, Pdhx, Rcn1,
Dph6, Gm13972, Bmf, Plcb2, Zfp106, AV039307, Ttbk2, Lcmt2, Gm14978, ENSMUSG00000084694, Gm14281, 5330413P13Rik, Rassf2, Gm22245, Snord17, Ralgapa2, Kiz, Abhd12, Ninl, Defb19, Ccm2l, Pigu, Ralgapb, Actr5, Ttpal,
ENSMUSG00000093063, Zfas1, Nfatc2, Pfdn4, Gm16796, Gnasas1, ENSMUSG00000098342, Ogfr, Ptk6, Rtel1, Hltf, Gm37592, ENSMUSG00000106584, 6430590A07Rik, Platr4, Maml3, Igsf10, Gm38186, Gm37589, Fnip2, 4930589L23Rik, Etfdh, 4930579G24Rik, ENSMUSG00000087902, Glmp,
Lmna, ENSMUSG00000093390, Gm43713, Gm8969, Chtop, BC021767, Vps72, Aph1a, Bola1, ENSMUSG00000097299, ENSMUSG00000097539, Pias3, Trim33, Gm43329, Gm12500, Vav3, Dbt, 0610031O16Rik, Nexn, Lrriq3, Fpgt, Gm26456, Tmem64, Rigi, ENSMUSG00000086205,
Trmo, Trim14, Gm16731, Ugcg, ENSMUSG00000054351, Gm12708, Rad54l, Dmap1, Med8, Gm12898, ENSMUSG00000087307, Mycbp, ENSMUSG00000054304, Rragc, Gm12905, Oscp1, AU040320, Ncdn, Zscan20, 1700086P04Rik, Gm15906, Yars1, S100pbp, Khdrbs1, Pef1,
ENSMUSG00000093793, Fgr, ENSMUSG00000085009, Lypla2, Eloa, Iffo2, Ssu72, Kcnh2, Nos3, Gm43141, Tcf23, Ppm1g, Uvssa, Ablim2, Man2b2, Smim20, Pcdh7, 4932441J04Rik, Gm17977, Gm3716, Gm42569, Gm7494, Arl9, Stap1, Gm10359,
Zfp326, Mtf2, Gm42489, Lhfpl7, ENSMUSG00000086302, Git2, Oasl1, Gm13822, Gm13832, Pla2g1b, Pebp1, Ddx54, Rita1, Rhof, Zcchc8, Gm32585, Tmem248, Gm6598, Gm42996, Mlxipl, Gm43091, Gm38082, 4933404O12Rik, Gm36266, ENSMUSG00000081228,
Cyp2w1, Gm43195, Ttyh3, Gm42504, Kdelr2, Gm20635, ENSMUSG00000097287, Gm43563, Ptcd1, Cpsf4, Rpl21, Gtf3a, Coxfa4, ENSMUSG00000098791, Wnt2, Cnot4, Or6b1, Cbx3, Ppm1k, Cct7, Pradc1, Gm44152, ENSMUSG00000095146, Gm44079, Rho,
Zfand4, Gm29509, Spsb2, ENSMUSG00000055818, ENSMUSG00000101191, Foxm1, Rhno1, Gm43992, ENSMUSG00000107443, ENSMUSG00000108085, Ndufa3, Oscar, Gm15873, Hspbp1, Il11, Tmem190, Zfp524, Gm44973, Zfp541, Inafm1, Gm24708, Apoc4, Apoc2l, Zfp94, Lipe,
Gm44710, Lgals7, Actn4, Ankrd27, Rgs9bp, 1700028J19Rik, 2410002F23Rik, Gm28496, Pold1, Lin7b, Nsmce3, Gm23042, Gm44752, ENSMUSG00000108846, Gm44688, Acer3, Neu3, Arhgef17, Folr1, Hbb-bs, Ilk, Tmem9b, Gm6905, Gm24596, Mapk3,
Dctpp1, Zfp689, B130055M24Rik, Bcl7c, Mir762, Sec23ip, Fgfr2, Ctbp2, Dhx32, Bnip3, Sct, Tspan4, Rps23rg1, Tfdp1, Vps36, Gm45555, Lsm1, Bag4, Ubxn8, B430010I23Rik, Sap30, Mfap3l, ENSMUSG00000109930, Zfp882, ENSMUSG00000094041,
Smarca5, Inpp4b, Nudt21, Ogfod1, Adgrg1, Tppp3, Txnl4b, Dhx38, Ddx19b, Aars1, Mir7687, Banp, Gm27011, Gm45743, Vps9d1, Zfp276, Def8, Abcb10, Tmem123, Raver1, ENSMUSG00000111497, Pde4a, Ilf3, Prkcsh, Odad3,
Anln, Rp9, Rpusd4, Sir2l1, Robo3, Or8c14, Zfp202, Vps11, Gm47596, Gm47964, Ppp2r1b, Atm, Csk, Gm17231, Dennd4a, ENSMUSG00000095738, Dapk2, ENSMUSG00000095555, Rfx7, Gm38091, Tbc1d2b, Gm29397, Pxylp1, Tex264, Rbm15b,
Gm17040, Rbm5, Ip6k1, 4930535L15Rik, Lrrc2, Xylb, ENSMUSG00000111498, Limd1, Ccdc120, 6030498E09Rik, Rbmx2, ENSMUSG00000088278, Tab3, Pja1, Rnf128, Trappc2, Tmsb4x, ENSMUSG00000097797, Sgk3, Eya1, ENSMUSG00000093963, Plekhb2, Actr1b, Tmem131, Mgat4a,
Mrpl30, Mitd1, Gm5099, Gm16152, Gm38228, Nab1, ENSMUSG00000103030, 1700066M21Rik, 4930558J18Rik, Clk1, Gm26813, ENSMUSG00000093843, Gm28294, Farsb, Gm37262, Gm16028, Dis3l2, Hjurp, Hdac4, ENSMUSG00000101995, Pam, Gm29013, Epb41l5, Mcm6, Ptprc,
4930596I21Rik, Uchl5, Ro60, Gm29170, Rgs13, Gm28791, Npl, Xpr1, Gm38113, Gm38060, Snord47, Gm50452, Gm25789, Snord80, Snord78, ENSMUSG00000105780, Gm19057, Vamp4, Rcsd1, B4galt3, Gm37450, Gm37800, Rab3gap2, 2010103J01Rik, Iars2,
Gm37785, Nenf, Pacc1, Gm37334, Gm16148, Akap12, Myct1, Gm31904, Utrn, Adat2, ENSMUSG00000111447, Mir7663, Tbpl1, Gm40614, Cdc40, Pdss2, Cd24a, Gm47926, Prep, Hace1, Hsf2, 4930467K11Rik, Duxf3, Ranbp2, Psap,
Ddx21, Gm47257, ENSMUSG00000088674, ENSMUSG00000052426, Rab36, Spmap2, Abca7, Efna2, Ndufs7, Gm47793, Csnk1g2, Sppl2b, Lsm7, Gadd45b, Zfr2, Cactin, Dohh, Txnrd1, Chpt1, Ccdc38, Gm47667, A930009A15Rik, Nup107, Gm16321, Gm48115,
ENSMUSG00000112716, ENSMUSG00000112237, Gm23664, Tac2, Atp5f1b, ENSMUSG00000111947, Nabp2, Rab5b, Gdf11, Or6c2b, Gm31793, Tcn2, Nf2, Dbnl, ENSMUSG00000077524, Myo1g, Ugp2, Gm12043, Commd1, Ahsa2, Rps27a, Clhc1, Hba-x, Fbxw11, 4930403D09Rik,
Or2y1g, ENSMUSG00000092894, Kif3a, A430108G06Rik, Ccdc69, ENSMUSG00000086933, Irgm2, Or2ab1, H2bc27, Trim17, H2ac25, H2bc26, ENSMUSG00000106175, Mrpl55, 2610507I01Rik, Mir6921, Srebf1, Shmt1, Mapk7, Borcs6, ENSMUSG00000072809, Eif5a, Spag7, Mir132, Mir212,
Mir22, Blmh, Gm45027, ENSMUSG00000081924, Traf4, Acaca, Gdpd1, Gm11479, Smg8, Epx, ENSMUSG00000085798, Utp18, Mbtd1, Nme2, ENSMUSG00000089404, Samd14, Ttll6, Tbkbp1, Srcin1, Gm44544, Coasy, Rpl27, Hexim1, Ddx42, Milr1,
Gm11649, ENSMUSG00000086078, Wipi1, Btf3-ps13, Atp5pd, Nt5c, ENSMUSG00000081376, Rnf157, Rhbdf2, Mfsd11, Pgs1, Cyth1, ENSMUSG00000085501, Gm11791, Itsn2, Gm3625, Mfsd2b, Ubxn2a, Pum2, Greb1, Klf11, Myt1l, Sypl1, Gm47954, Foxa1,
Gm4806, 5830428M24Rik, Vcpkmt, Sav1, Jkamp, L3hypdh, Tmem229b, Vti1b, Zfyve26, ENSMUSG00000112880, Gm47184, Entpd5, Ylpm1, Tmed10, Gm47819, Ttll5, Erg28, Pomt2, Tshr, Cep128, Gm47196, Gm48381, Ndufb1, Otub2, Ifi27,
Ifi27l2b, Tdrd9, Gm47541, Crip1, Gm48888, Hecw1, Mplkip, Zscan26, H2bc8, H2ac8, ENSMUSG00000104771, ENSMUSG00000105924, H1f4, Gm11344, Gm22013, Ripor2, Gmnn, Gm25043, Gm47150, Gm47675, Gcnt2, ENSMUSG00000114662, Fgd3, Simc1, Golm1,
Dapk1, Ctsm-ps, Fancc, Prxl2c, Slc6a3, Cep72, Gcnt4, Gm18134, Cd180, Adamts6, ENSMUSG00000084860, Zswim6, Snx18, Anxa2r2, Chchd1, ENSMUSG00000097577, Adk, 4930572O13Rik, Gm47921, Ppif, Mir3076, Sh3bp5, Bmpr1a, Gm49025, Gm17940,
Cgrrf1, ENSMUSG00000061510, Dlgap5, Gm49256, Tox4, Rab2b, Gm26328, ENSMUSG00000105090, Haus4, Zfhx2, Nrl, Mdp1, Rabggta, Eef1akmt1, 1700039M10Rik, Trim13, Nuggc, ENSMUSG00000114621, Reep4, Dmtn, Zc3h13, Kbtbd6, Mir5130, Kctd12, Gm31072,
1700100I10Rik, Mbnl2, Dock9, Gm49276, Retreg1, Cpq, ENSMUSG00000115345, Gm49246, Oxr1, Has2os, Efr3a, St3gal1, Gm28976, Iqank1, Plec, Gm49413, ENSMUSG00000085802, Pmm1, Naga, ENSMUSG00000116338, Nup50, Brd1, Arsa, Or8s8, Or11m3,
Gm49474, Krt88, Ubald1, ENSMUSG00000115992, Zc3h7a, Ifitm7, Gm49538, Mir130b, Mir301b, Ube2l3, Crkl, AA914427, Dgcr6, Tango2, ENSMUSG00000097945, Polr2h, ENSMUSG00000116922, Gm15651, AU015336, Snx4, Kalrn, Ccdc14, Hacd2, ENSMUSG00000116840, Gm26838,
4930565N06Rik, Ndufb4, Gsk3b, ENSMUSG00000116605, Zbtb11, ENSMUSG00000102101, Pcnp, Pros1, Rwdd2b, Urb1, Gm21970, Smim11, 1810053B23Rik, Hmgn1, Synj2, Prkn, Pacrg, Prdm9, Mir125a, Spaca6, E4f1, Syngr3, Gm50274, Gm49886, Mapk14,
ENSMUSG00000117575, Tmem217b, Gm50017, Akap8l, Cyp4f17, Kank3, Ndufa7, Rps28, Rnf5, Tubb5, ENSMUSG00000106106, Rhag, Clic5, Mymx, F630040K05Rik, Vegfa, 1700122O11Rik, Chaf1a, Dpp9, Rpl36, Nrtn, Tnfsf9, Gm11110, Tgif1, Gm9320,
Myl12a, Gm49909, Wdr43, ENSMUSG00000117637, Gm6276, Thada, Svil, Zfp438, Mapre2, Pggt1b, Tmed7, Eif1a, Dmxl1, Gm50366, Gramd2b, Gm50256, Pmaip1, Gm50259, Gm8934, Me2, Smad7, Ier3ip1, ENSMUSG00000117732, F830208F22Rik, Zfp236,
Gm10524, Tesmin, 1810055G02Rik, Gm36608, Gm2141, Kmt5b, ENSMUSG00000024869, Nudt8, 4833408A19Rik, Pold4, Kdm2a, Brms1, 4930481A15Rik, Rnaseh2c, Tm7sf2, Esrra, Stx5a, Mir6992, Nxf1, Ubxn1, Tut1, Gm50345, Gm45116, Zfp91, Gm44505,
Prune2, 1500015L24Rik, ENSMUSG00000053279, ENSMUSG00000117979, Dock8, Gm34432, Dmrt2, 2610016A17Rik, ENSMUSG00000117964, ENSMUSG00000092994, Golga7b, Mir5114, Gm50337, Kazald1, 4930505N22Rik, Fbxl15, Nmt2, Gm38386, Pfkfb3, Rsu1, Gm13270, Mllt10, Gm13337, Gm13357, Psd4,
Tprn, Mamdc4, Qsox2, Cel, Lrrc8a, Miga2, Naif1, ENSMUSG00000087187, Arhgap15, Acvr2a, Nr4a2, ENSMUSG00000083018, ENSMUSG00000087789, ENSMUSG00000084794, Itgav, Timm10, Ssrp1, Ptprj, ENSMUSG00000085471, Madd, Cd44, Qser1, Arl14ep, Emc4, Katnbl1,
Ltk, Mir7665, Snap23, Map1a, Pdia3, Catsper2, Serf2, Cep152, Hdc, Snrnp200, 1810024B03Rik, Lrrn4, ENSMUSG00000086650, Mkks, Slx4ip, Gm56450, Dstn, Kat14, Pet117, Dtd1, Fam110a, 1700030C14Rik, Mapre1, Pxmp4, Gm14216,
Gm14257, Procr, Mmp24os1, Gm37790, Gm11467, Gm25878, ENSMUSG00000098430, ENSMUSG00000098535, Cables2, Mrgbp, Cpa3, Gm43672, Gm37098, Exosc9, Ndufc1, Naa15, Foxo1, Shox2, Gm25919, 4930402C01Rik, Gucy1a1, Map9, Arhgef11, ENSMUSG00000093230, Cct3,
Tsacc, Gm37584, Lamtor2, Gm15417, Gm24046, ENSMUSG00000105082, Gm16048, Gm10972, ENSMUSG00000085956, Psmd4, Gm16740, Setdb1, Gm4349, Ensa, Gm43436, BC028528, H4c14, Txnip, Pex11b, Gm42957, Hmgcs2, Wars2, Mab21l3, Gm43062, ENSMUSG00000084653,
Dennd2d, Dram2, Cept1, Gstm5, 4933431E20Rik, Gnai3, Sars1, ENSMUSG00000088185, Gm43435, S1pr1, Gm9889, Fnbp1l, Usp53, ENSMUSG00000097031, H2az1, Gm32693, Gm24457, Rabggtb, Chchd7, Rad54b, Akirin2, Zfp292, C9orf72, ENSMUSG00000084828, Nol6,
Ccdc107, Spag8, ENSMUSG00000083685, Tdrd7, Gm26424, Baat, Gm12596, Alad, Dmac1, Junos, Atg4c, Gm12702, Acot11, Kti12, Cmpk1, Gm24045, Atpaf1, ENSMUSG00000082592, Btbd19, Plk3, Mnmip1, Ago1, Zmym4, Tmem234, Eif3i,
Matn1, Epb41, Oprd1, Themis2, Fam76a, Clic4, Gm13006, Cela3b, Gm25280, Gm13026, Casp9, ENSMUSG00000085922, Espn, ENSMUSG00000098385, Gm13096, Plch2, Slc35e2, Gm37090, Ttll10, Adam22, Rint1, ENSMUSG00000086769, Ube3c, Gm43386, Tyms,
Slc4a1ap, Supt7l, Ywhah, Gm42936, Gm15796, Dhx15, 9230114K14Rik, 5033403H07Rik, Exoc1, Cox18, Pf4, Sdad1, Hsd17b11, Dr1, Ttc28, Hnf1a, BC051077, Oas3, Hectd4, Tctn1, Gm10064, Gm42908, Denr, Snrnp35, Gm42633,
Gm43752, Psph, Gtf2i, Tmem270, Hip1, Styxl1, Mdh2, Upk3b, Serpine1, Gm43494, Mir339, C130050O18Rik, Ccz1, 2310047D07Rik, ENSMUSG00000106674, Brca2, Col1a2, C1galt1, Glcci1, ENSMUSG00000065030, Fam3c, Pot1a, 1700012C14Rik, Gm23435, Trbv17,
Tas2r126, Rny1, Pdia4, Gm5111, Gm45021, Gimap1, Gm28053, Cycs, 5430402O13Rik, Hnrnpa2b1, Tax1bp1, Gm43966, Ggct, Avl9, Pyurf, ENSMUSG00000072999, ENSMUSG00000107546, Mir7232, Mir468, Mrpl19, B230319C09Rik, Tex261, Zfp638, Gm7542, Gm43936,
Gm44415, Gp9, Eefsec, Gm44170, Gm44278, ENSMUSG00000097693, 1810044D09Rik, Slc6a6, Kbtbd8, ENSMUSG00000085413, ENSMUSG00000088699, Srgap3, Gm44081, Vhl, Tatdn2, Bcl2l13, Lag3, Gapdh, Klrb1f, Clec12a, Gm43982, Gm17088, Gm44238, Atf7ip, Gm44140,
Slco1c1, Pyroxd1, Caprin2, Syt5, Tmem238, Fiz1, Zfp606, Pla2g4c, ENSMUSG00000108671, Nanos2, Mypop, Six5, Exoc3l2, Tomm40, Zfp526, Erich4, Tgfb1, Ccdc97, Zfp607a, Yif1b, Ppp1r14a, ENSMUSG00000108926, Syne4, Atp4a, Scgb1b1-ps,
Gpatch1, Zfp975, Siglecf, Ctu1, Nr1h2, Akt1s1, Tbc1d17, Mir707, Pnkp, Med25, Scaf1, Prrg2, Dkkl1, Slc6a16, Trpm4, Hrc, Saal1, Gm44627, Gm44719, Tjp1, Chd2, Aen, Iqgap1, Nmb, Gm45867,
Prss23, Gucy2d, Lrrc32, Uvrag, Gdpd5, Or2at4, Gm44545, ENSMUSG00000110195, Rnf121, Trim12c, Rrp8, Dennd5a, Rnf141, Eif4g2, Plekha7, Ldaf1, ENSMUSG00000109445, Arhgap17, Kdm8, Cdiptos, Kif22, ENSMUSG00000108760, Stx4a, ENSMUSG00000108479, Prss8,
ENSMUSG00000084964, Gm44673, Gm44672, Nsmce4a, Inpp5a, Sirt3, Psmd13, Ifitm1, Ifitm3, Rassf7, Gm25416, Nap1l4, Zfp358, Camsap3, Xab2, Pet100, Evi5l, Gm44786, Coprs, ENSMUSG00000110530, Defb8, Gm21769, Nsd3, Eri1, Micu3,
Mir7666, Cdkn2aip, Nek1, Sh2d4a, Gm20422, Gatad2a, Rfxank, Tmem161a, Slc25a42, Haus8, Ushbp1, Zfp617, Rab8a, Gm16091, ENSMUSG00000093276, Ednra, Tecr, Pkn1, Ddx39a, Farsa, Mast1, Cyld, Ccdc102a, Cfap20, Gm45702,
Tk2, ENSMUSG00000064494, Mir3108, Gm28324, ENSMUSG00000097783, Rpl13, ENSMUSG00000064450, Sprtn, Exoc8, Zfp1006, Gm32856, Gm10722, Gm10715, Msantd4, Jrkl, Plppr2, 1810064F22Rik, Spata19, Gm22060, Chek1, Dpagt1, ENSMUSG00000111082, Ttc12, Ube2q2, Gm37842,
Gm47237, Snx33, Ptpn9, ENSMUSG00000074284, Commd4, Cd276, ENSMUSG00000111180, Calml4, Oaz2, Gm15563, Anxa2, Lipc, ENSMUSG00000104432, Gm7265, ENSMUSG00000099094, ENSMUSG00000065037, C920006O11Rik, Gm47430, Gm37195, Stag1, Gm29388, Atp2c1, Twf2, Gm17041, Trex1,
Map4, Ccdc12, Myl3, Gm7780, Gm45897, Gm47069, 1700020M21Rik, Gm26797, Tmem42, Gm9856, Gm49323, Ccr3, Usp9x, Ddx3x, Plxnb3, Naa10, Dkc1, Rps4x, Rlim, Uprt, Chmp1b2, Tent5d, Cldn34c1, Tsc22d3, Tmem164,
Phf8, Rgs20, Atp6v1h, Rpl7, Tmem14a, Gsta3, Spata31e2, Fam168b, Hs6st1, Arid5a, Kansl3, Gm37909, Inpp4a, ENSMUSG00000102231, Unc50, Coa5, Aff3, Slc9a4, Gm35801, Gm37915, 4930521E06Rik, Gtf3c3, Coq10b, Mars2, Gm22371,
Bzw1, Als2, Gm28411, ENSMUSG00000086836, Klf7, ENSMUSG00000102140, Fzd5, Cryga, Gpbar1, Gm37733, ENSMUSG00000104497, Col4a4, Mff, Gm47791, ENSMUSG00000099771, Gpr55, B3gnt7, Nucleolin, Alpi, Gm29372, Eif4e2, LOC102637806, Gm28723, Rab17, ENSMUSG00000083064,
Per2, Gpr35, Septin2, Sept2, Stk25, Gm28536, D2hgdh, Gal3st2b, Gal3st2c, Gm28404, Ralb, Gm27184, Tmem185b, Ptpn4, Tmem177, Dbi, 3110009E18Rik, Gm36951, Cd55, ENSMUSG00000085526, ENSMUSG00000100257, Yod1, Gm28856, Mapkapk2, Ikbke,
Dstyk, Gm37368, Gm38140, Ppfia4, Elf3, Timm17a, Tnnt2, Gm37552, Nr5a2, Gm37101, Gm37655, Gm37777, Gm38189, Niban1, Tsen15, Smg7, Gm5532, ENSMUSG00000049881, Rasal2, Cop1, Mir1927, Gm38126, Tiprl, Mpzl1, ENSMUSG00000105249,
ENSMUSG00000094394, Gm7626, ENSMUSG00000095752, Dusp12, Gm10522, Fcgr2b, Tomm40l, Alyref2, ENSMUSG00000094668, Fcer1a, Or10x1, Gm36307, Kmo, Opn3, Chml, Gm24405, Smyd3, Coq8a, Itpkb, Gm37033, Pycr2, Gm17967, Nvl, Cnih4, Fbxo28,
Gm38358, Gm37491, Gm37239, Gm37074, Gm21781, Ulbp1, ENSMUSG00000112494, Gm48483, Ifngr1, Mtfr2, Gm17230, ENSMUSG00000111006, Gm26528, LOC139637970, Med23, Gm47830, L3mbtl3, Gm48084, Trmt11, Ncoa7, Calhm5, ENSMUSG00000111131, Snx3, Pam16l, Gm34481,
ENSMUSG00000112212, Nepn, Cep85l, Gcc2, Micu1, Mir466j, Lrrc20, ENSMUSG00000112710, Srgn, Slc25a16, Pbld1, Egr2, 4930563J15Rik, Ube2d1, Gm20609, Gm5779, Ggt5, ENSMUSG00000112789, Mif, Pttg1ip, Ube2g2, Tspear, Lrrc3, Pdxk, Gm25794,
Prss57, Med16, ENSMUSG00000095023, Gm26602, ENSMUSG00000095615, Rps15, Apc2, Mob3a, Slc39a3, Pip5k1c, Hmg20b, Ncln, Zfp873, AU041133, Nfyb, Dram1, Slc25a3, Cfap54, Amdhd1, ENSMUSG00000090159, Nr2c1, ENSMUSG00000112289, ENSMUSG00000112316, Gm19233, Gm38117,
Gm23105, ENSMUSG00000093762, ENSMUSG00000111968, Gm48047, ENSMUSG00000097185, Tbc1d15, Gm8942, Myrfl, Slc35e3, Gm47899, ENSMUSG00000112458, Gm37852, Irak3, Gm35865, Gm36208, B4galnt1, Slc26a10, ENSMUSG00000086499, Gm16229, Myo1a, Naca, Rbms2, Myl6, Gm9182, Dgka,
Gal3st1, Sf3a1, Gm11959, Gm11960, Znrf3, Gm11963, Aebp1, Pold2, Ykt6, Fignl1, 1700042O10Rik, Plek, Dnaaf10, Cep68, Gm12053, ENSMUSG00000055010, Mtif2, Pank3, Gm12148, Pwwp2a, Ttc1, Rnf145, Ebf1, Gm37695, Cyfip2,
Gm16170, Flt4, Grm6, Msantd5l, Slc22a5, Csf2, ENSMUSG00000084212, Gm2a, Slc36a1os, Cnot8, Or2t44, Gm12258, 1700007J10Rik, Gm12714, Top3a, Tmem11, Sack1g, Prpsap2, Pigl, ENSMUSG00000077457, ENSMUSG00000085762, Lrrc75a, Trim16, Map2k4, ENSMUSG00000085926,
Arhgef15, Slc25a35, Per1, Shbg, Tnfsfm13, Tnfsf12, Tnk1, Tmem95, ENSMUSG00000105100, Mir195a, Mir497b, Mir497, Arrb2, Gm12317, Rpain, Pimreg, Xaf1, Shpk, Srr, ENSMUSG00000085088, Rph3al, ENSMUSG00000080600, Ksr1, Nf1, Tefm,
Adap2, Nle1, Slfn9, Slfn8, Slfn4, AA465934, Pex12, Ccl5, E230016K23Rik, Heatr6, Med13, ENSMUSG00000098943, ENSMUSG00000105025, ENSMUSG00000088184, Dgke, Ppp1r9b, ENSMUSG00000085578, Hoxb4, Mrpl10, Lrrc46, ENSMUSG00000082715, Cacnb1, Cdc6, Gjd3, Smarce1,
Stat5b, Stat5a, Cavin1, Naglu, ENSMUSG00000080839, Nbr1, Brca1, Dusp3, Cfap97d1, Nags, ENSMUSG00000087339, Lsm12, Bloodlinc, ENSMUSG00000086283, Dnaaf19, Fam187a, Kif18b, Hexim2, Gm9910, Taco1, Ccdc47, Ftsj3, Psmc5, 1810010H24Rik, Amz2,
Map2k6, 1700092K14Rik, Ttyh2, Jpt1, Gga3, Mrps7, Grb2, St6galnac1, ENSMUSG00000054418, Engase, Card14, Rnf213, Dus1l, Sectm1b, Wdr45b, ENSMUSG00000113930, Gm48227, Atp6v1c2, Gm48644, Iah1, Pik3cg, Gm9368, Lsmem1, Gm17056, ENSMUSG00000077613,
Dnajb9, Mir5627, G2e3, Dtd2, ENSMUSG00000064489, ENSMUSG00000064663, Mipol1, Prps1l3, Mia2, Gm24233, ENSMUSG00000113456, Fscb, Gm527, ENSMUSG00000113501, ENSMUSG00000099250, Arf6, ENSMUSG00000052673, ENSMUSG00000114005, Actr10, Six1, Hif1a, Snapc1, Gm39473, ENSMUSG00000118552, Sgpp1,
Fntb, Max, Gphn, Gm48226, Garin2, Zfp36l1, ENSMUSG00000112421, Srsf5, Gm49654, Pcnx1, ENSMUSG00000064714, Rbm25, Gm29361, ENSMUSG00000113776, Gm5436, Gm17139, Eif2b2, ENSMUSG00000088403, Gstz1, Snw1, Gm18627, ENSMUSG00000113401, Gm18631, Eml5, Gm47116,
4930474N09Rik, Cpsf2, Btbd7, Slc25a29, ENSMUSG00000097451, 1700001K19Rik, Tecpr2, Cinp, Klc1, Cdca4, Brf1, 9230104M06Rik, Pacs2, ENSMUSG00000091087, Rnu7-ps1, Klf6, Gtpbp4, Gm47411, Lgals8, Ggps1, Trim27, H2ac14-ps, ENSMUSG00000105238, H2bc14, Gm11290,
Abt1, ENSMUSG00000113440, H3c4, Cmah, Sox4, Serpinb9b, Gm47065, Gm47127, Fam50b, Eci2, Rpp40, Gm48746, Gm48770, Fars2, ENSMUSG00000114828, Slc35b3, ENSMUSG00000096932, Gm47316, Gm35160, Smim13, Gm26877, ENSMUSG00000113458, Gm47460, ENSMUSG00000113987, 5033430I15Rik,
Atxn1, Tpmt, Kdm1b, A330048O09Rik, Gm37238, Iars1, Syk, Hrh2, Thoc3, Cltb, Tmed9, Txndc15, Pcbd2, Gm47104, Gm53045, ENSMUSG00000114162, Zfp998, Zfp708, Zfp874a, Gm38307, Gm26018, Mir466f-4, Cast, ENSMUSG00000077337, Glrx,
Nr2f1, Nr2f1os, Arrdc3, Cetn3, Gm37641, Atg10, Fam151b, Homer1, Jmy, Arsb, Gm47210, Aggf1, F2rl1, Plp2rt, Hexb, ENSMUSG00000114689, Tnpo1, ENSMUSG00000062461, Gm48211, ENSMUSG00000114422, Dimt1, Mir1904, Ankrd55, Slc38a9, Gm47850,
Plpp1, Cdc20b, Gpx8, Gm47335, Atxn7, Gm48859, Gm48157, Rtraf, Ap3m1, Vdac2, Gm47601, Rps24, Gm47907, ENSMUSG00000114232, Gm32307, Hesx1, Wnt5a, Tkt, Sfmbt1, Nt5dc2, Sema3g, Gm23946, Glud1, Shld2, Gm17110,
Gm24394, ENSMUSG00000090180, Gm15221, Gm48917, Cnih1, ENSMUSG00000115410, Mapk1ip1l, Gm49190, Fbxo34, Ktn1, Arhgef40, Or5au1, Or4e2, Traj15, Traj14, Slc7a7, ENSMUSG00000115270, Ppp1r3e, Ngdn, Thtpa, Jph4, Khnyn, Gm48925, Cma2, ENSMUSG00000097303,
Mtmr6, ENSMUSG00000114948, Tnfrsf19, Kcnrg, Mir6541, Elp3, ENSMUSG00000114618, Dpysl2, Gm24981, Nkx2-6, ENSMUSG00000092499, Sorbs3, Ppp3cc, Dok2, Tsc22d1, Gm6994, Vwa8, Naa16, Gm49199, Gm25133, Slain1, ENSMUSG00000093192, Dnajc3, Gm33299, Clybl,
Ggact, 4930594M22Rik, Ghr, Rimoc1, Wdr70, Nipbl, Sub1, ENSMUSG00000095516, Gm49277, Ank, Gm34150, Gm34093, Ankrd46, Snx31, ENSMUSG00000093021, Gm49311, Odf1, Lrp12, Nudcd1, Mir28c, ENSMUSG00000101568, Mtbp, Mrpl13, Gm17140, Sla,
Ndrg1, ENSMUSG00000091412, Slc45a4, Naprt, Sharpin, Maf1, Adck5, Ppp1r16a, Gm36738, Eif3l, Gm10863, Gm49412, Apobec3, Mrtfa, 4930483J18Rik, Samm50, 5031439G07Rik, Trmu, Gm49548, Gramd4, Cerk, ENSMUSG00000086424, Cimap1b, Rabl2, Prickle1,
Gm49437, ENSMUSG00000116506, Lima1, Gm49494, ENSMUSG00000077443, Tfcp2, Cela1, I730030J21Rik, ENSMUSG00000105682, Spryd3, Nckap1l, Or2c1, Trap1, Coro7, Anks3, Dnaaf8, Mettl22, Pmm2, Tmem186, ENSMUSG00000087982, Litaf, Yars2, Ccdc116, Ydjc, Serpind1,
Lrrc74b, Slc7a4, Prodh, Ephb3, Mir7680, Liph, Rfc4, ENSMUSG00000116733, Il1rap, ENSMUSG00000097621, ENSMUSG00000116946, Gm25848, Fyttd1, Lmln, Slc49a4, Stfa3, Eaf2, Polq, Tigit, Gm49735, Gtpbp8, Mir5118, Adgrg7, Nit2, St3gal6,
Ftdc2, Arl6, 4930547E14Rik, Gm23852, Arl13b, Gbe1, Btg3, D16Ertd472e, Mrpl39, Gm25896, Tiam1, Ifnar1, Gm49722, Cldn14, Gm41505, Get1, B3galt5, Fam3b, Dynlt1b, Mas1, Gm15946, Gm34567, Gm6712, Lix1, Mir99b,
Gm49752, Gm53023, Elob, Prss41, Kctd5, Pdpk1, Jpt2, Percc1, Haghl, Ccdc78, Jmjd8, ENSMUSG00000049124, ENSMUSG00000117622, Gm16580, Crebrf, Kifc5b, Itpr3, Gm10505, Gm49789, Gm49790, Ilrun, Bnip5, Gm16195, Rab44, Tmem217

Transcription factor: Gata1 (GATA binding protein 1)
